ribonucleoside monophosphate catabolic process
Drosophila melanogaster, Gene Ontology annotations

The chemical reactions and pathways resulting in the breakdown of a ribonucleoside monophosphate, a compound consisting of a nucleobase linked to a ribose sugar esterified with phosphate on the sugar.

Identifier: GO:0009158
Synonyms: ribonucleoside monophosphate breakdown; ribonucleoside monophosphate catabolism; ribonucleoside monophosphate degradation
Parent terms: is a nucleoside monophosphate catabolic process
Child terms with annotated genes: purine ribonucleoside monophosphate catabolic process (4)
Aspect: biological process
Evidence codes: IDA direct assay

Genes annotated directly (1):
- cN-IIIB (cytosolic 5'-nucleotidase IIIB): involved in, IDA PMID:23223233

Further genes annotated to more specific terms (4):
CG30103 CG42249 NT5E-2 veil
